# Wnt signaling pathway, calcium modulating pathway (GO:0007223)

Organism: Mus musculus
Source: miEAA, GO Annotations indirect mature

microRNAs (11):
- mmu-miR-26a-5p
- mmu-miR-9-5p
- mmu-miR-19a-3p
- mmu-miR-1192
- mmu-miR-3473c
- mmu-miR-146a-5p
- mmu-miR-669e-5p
- mmu-miR-495-3p
- mmu-miR-544-5p
- mmu-miR-184-3p
- mmu-miR-31-5p
